GO term: regulation of fibroblast apoptotic process
Species: Macaca mulatta
Database: Gene Ontology annotations
Description: Any process that modulates the frequency, rate or extent of fibroblast apoptotic process.
Identifier: GO:2000269
Parent terms: is a regulation of apoptotic process
Regulates: regulates fibroblast apoptotic process
Child terms with annotated genes: negative regulation of fibroblast apoptotic process (2); positive regulation of fibroblast apoptotic process (6)
Aspect: biological process
Evidence codes: IEA electronic annotation

Genes annotated directly (1):
- IER3IP1 (immediate early response 3 interacting protein 1): involved in, IEA

Further genes annotated to more specific terms (7):
BTG1, SFRP1, GAS6, TP63, STK17B, BCL2L11, STK17A
